transcription-dependent tethering of RNA polymerase II gene DNA at nuclear periphery (GO:0000972)
Mus musculus, miEAA, GO Annotations indirect mature

microRNAs (19):
mmu-miR-135a-5p, mmu-miR-135b-5p, mmu-miR-3097-3p, mmu-miR-329-3p, mmu-miR-335-3p, mmu-miR-3473c, mmu-miR-3473d, mmu-miR-362-3p, mmu-miR-363-5p, mmu-miR-466i-3p, mmu-miR-501-5p, mmu-miR-5110, mmu-miR-590-3p, mmu-miR-668-3p, mmu-miR-674-5p, mmu-miR-717, mmu-miR-762, mmu-miR-7a-5p, mmu-miR-7b-5p
